microRNA set: Synthesis and degradation of ketone bodies
Species: Homo sapiens
Database: miEAA, miRPathDB KEGG mature

microRNAs (2):
hsa-miR-18a-5p, hsa-miR-23b-3p
